Organism: Homo sapiens
Source: Harmonizome dataset HMDB Metabolites of Enzymes
Set type: metabolite
Association: protein-metabolite associations by manual literature curation
Measurement: association by literature curation

Genes (34):
- MGLL (monoglyceride lipase)
- APOA5 (apolipoprotein A5)
- MTTP (microsomal triglyceride transfer protein)
- LIPA (lipase A, lysosomal acid type)
- APOA1 (apolipoprotein A1)
- CD36 (CD36 molecule (CD36 blood group))
- PNLIP (pancreatic lipase)
- APOA4 (apolipoprotein A4)
- CPT1B (carnitine palmitoyltransferase 1B)
- P4HB (prolyl 4-hydroxylase subunit beta)
- CPT1A (carnitine palmitoyltransferase 1A)
- PNLIPRP2 (pancreatic lipase related protein 2 (gene/pseudogene))
- MOGAT3 (monoacylglycerol O-acyltransferase 3)
- APOB (apolipoprotein B)
- SLC27A1 (solute carrier family 27 member 1)
- CES1 (carboxylesterase 1)
- APOC3 (apolipoprotein C3)
- LIPC (lipase C, hepatic type)
- PNLIPRP1 (pancreatic lipase related protein 1)
- PNPLA3 (patatin like domain 3, 1-acylglycerol-3-phosphate O-acyltransferase)
- CETP (cholesteryl ester transfer protein)
- LPL (lipoprotein lipase)
- PNPLA4 (patatin like domain 4, phospholipase and triacylglycerol lipase)
- APOE (apolipoprotein E)
- MOGAT1 (monoacylglycerol O-acyltransferase 1)
- LIPE (lipase E, hormone sensitive type)
- LIPF (lipase F, gastric type)
- DGAT1 (diacylglycerol O-acyltransferase 1)
- MOGAT2 (monoacylglycerol O-acyltransferase 2)
- PLB1 (phospholipase B1)
- LIPG (lipase G, endothelial type)
- CPT2 (carnitine palmitoyltransferase 2)
- CEL (carboxyl ester lipase)
- DGAT2 (diacylglycerol O-acyltransferase 2)

Set: TG(22:0/20:3n6/18:1(11Z))
Link: http://www.hmdb.ca/metabolites/HMDB46710
